GO term: 6,7-dihydropteridine reductase activity
Species: Canis lupus familiaris
Database: Gene Ontology annotations
Description: Catalysis of the reaction: NAD(P)+ + 5,6,7,8-tetrahydropteridine = NAD(P)H + H+ + 6,7-dihydropteridine.
Identifier: GO:0004155
Synonyms: dihydropteridine reductase activity
Parent terms: is a oxidoreductase activity, acting on the CH-NH group of donors, NAD or NADP as acceptor
Aspect: molecular function
Evidence codes: IBA biological aspect of ancestor; IEA electronic annotation

Genes annotated directly (1):
- QDPR (quinoid dihydropteridine reductase): enables, IEA; IBA
